Organism: Homo sapiens
Source: Enrichr library GO Biological Process 2026
Set type: genes annotated to a Gene Ontology biological process
Resource: http://www.geneontology.org/

Genes (17):
- SOX8 (SRY-box transcription factor 8)
- EIF2AK2 (eukaryotic translation initiation factor 2 alpha kinase 2)
- GDPD2 (glycerophosphodiester phosphodiesterase domain containing 2)
- HPSE (heparanase)
- NELL1 (neural EGFL like 1)
- CCN1 (cellular communication network factor 1)
- RHOA (ras homolog family member A)
- SFRP1 (secreted frizzled related protein 1)
- PLXNB1 (plexin B1)
- TMEM119 (transmembrane protein 119)
- LTF (lactotransferrin)
- ATRAID (all-trans retinoic acid induced differentiation factor)
- NPR3 (natriuretic peptide receptor 3)
- GREM1 (gremlin 1, DAN family BMP antagonist)
- BMP2 (bone morphogenetic protein 2)
- FGFR2 (fibroblast growth factor receptor 2)
- MN1 (MN1 proto-oncogene, transcriptional regulator)

Gene set: Regulation of Osteoblast Proliferation (GO:0033688)
